GO term: intracellular glucose homeostasis
Species: Mus musculus
Database: Gene Ontology annotations
Description: A homeostatic process involved in the maintenance of a steady state level of glucose within a cell.
Identifier: GO:0001678
Synonyms: cell glucose homeostasis; cellular glucose homeostasis
Parent terms: is a glucose homeostasis; is a intracellular chemical homeostasis
Child terms with annotated genes: cellular response to glucose stimulus (99)
Aspect: biological process
Evidence codes: IBA biological aspect of ancestor; IDA direct assay; IEA electronic annotation; IMP mutant phenotype; ISO sequence orthology; ISS sequence or structural similarity

Genes annotated directly (33):
- Abcc8 (ATP-binding cassette, sub-family C member 8): involved in, ISO
- Alms1 (ALMS1, centrosome and basal body associated): acts upstream of or within, ISO PMID:11941369
- Arrb1 (arrestin, beta 1): involved in, IEA; ISO
- Atf2 (activating transcription factor 2): involved in, IDA PMID:41570820
- Cartpt (CART prepropeptide): involved in, ISS; IEA; ISO
- Fcor (Foxo1 corepressor): involved in, IMP PMID:22510882
- Foxa3 (forkhead box A3): acts upstream of or within, IMP PMID:11546810
- Foxk1 (forkhead box K1): involved in, IEA; ISO
- Foxk2 (forkhead box K2): involved in, IDA PMID:29861159; IDA PMID:30700909
- Gcg (glucagon): involved in, IBA; ISO
- Gck (glucokinase): acts upstream of or within, IMP PMID:7553875 | involved in, IMP PMID:8530440; IEA; IBA; ISO
- Gckr (glucokinase regulatory protein): acts upstream of or within, IMP PMID:10588736 | involved in, IBA
- Gnas (GNAS complex locus): involved in, ISO
- Hif1a (hypoxia inducible factor 1, alpha subunit): involved in, ISS; IEA; ISO
- Hk1 (hexokinase 1): involved in, IEA; IBA
- Hk2 (hexokinase 2): involved in, IEA; IBA
- Hk3 (hexokinase 3): involved in, IEA; IBA
- Hkdc1 (hexokinase domain containing 1): involved in, IMP PMID:27459389; IMP PMID:30543855; IEA; IBA; 1 more
- Klf15 (Kruppel-like transcription factor 15): acts upstream of or within, IDA PMID:12097321
- Lrrc8a (leucine rich repeat containing 8A VRAC subunit A): involved in, IMP PMID:29773801
- Lrrc8d (leucine rich repeat containing 8D): involved in, IMP PMID:29773801
- Mrgpre (MAS-related GPR, member E): involved in, IEA; ISO
- Myt1 (myelin transcription factor 1): acts upstream of or within, IMP PMID:17928203
- Ngfr (nerve growth factor receptor (TNFR superfamily, member 16)): involved in, IMP PMID:22460790
- Nr1d1 (nuclear receptor subfamily 1, group D, member 1): involved in, ISS; IEA; ISO
- Nr1h4 (nuclear receptor subfamily 1, group H, member 4): involved in, IDA PMID:16446356
- Nucks1 (nuclear casein kinase and cyclin-dependent kinase substrate 1): involved in, IMP PMID:26205492
- Pik3r1 (phosphoinositide-3-kinase regulatory subunit 1): involved in, IDA PMID:20348926; IEA
- Pik3r2 (phosphoinositide-3-kinase regulatory subunit 2): involved in, IDA PMID:20348926; IEA
- Raf1 (Raf1 proto-oncogene, serine/threonine kinase): acts upstream of or within, IMP PMID:21817126
- Sirt1 (sirtuin 1): involved in, IMP PMID:15744310
- Stxbp3 (syntaxin binding protein 3): acts upstream of or within, IDA PMID:12297296; IMP PMID:12297296
- Tcf7l2 (transcription factor 7 like 2, T cell specific, HMG box): acts upstream of or within, IMP PMID:23028378

Shown not to apply (1):
- Socs6 (suppressor of cytokine signaling 6): acts upstream of or within, IMP PMID:12052866

Further genes annotated to more specific terms (98):
- Aacs (acetoacetyl-CoA synthetase)
- Adcy8 (adenylate cyclase 8)
- Ager (advanced glycosylation end product-specific receptor)
- Ang2 (angiogenin, ribonuclease A family, member 2)
- Apoc3 (apolipoprotein C-III)
- Aqp4 (aquaporin 4)
- Casr (calcium-sensing receptor)
- Ccdc186 (coiled-coil domain containing 186)
- Ccl2 (C-C motif chemokine ligand 2)
- Cga (glycoprotein hormones, alpha subunit)
- Col1a1 (collagen, type I, alpha 1)
- Cpe (carboxypeptidase E)
- Cyba (cytochrome b-245, alpha polypeptide)
- Cyp7a1 (cytochrome P450, family 7, subfamily a, polypeptide 1)
- Endog (endonuclease G)
- Ern1 (endoplasmic reticulum to nucleus signalling 1)
- Foxa2 (forkhead box A2)
- Foxo3 (forkhead box O3)
- Fshb (follicle stimulating hormone beta)
- Fshr (follicle stimulating hormone receptor)
- Gas6 (growth arrest specific 6)
- Gata4 (GATA binding protein 4)
- Gclc (glutamate-cysteine ligase, catalytic subunit)
- Gclm (glutamate-cysteine ligase, modifier subunit)
- Ghrhr (growth hormone releasing hormone receptor)
- Gper1 (G protein-coupled estrogen receptor 1)
- Gpx1 (glutathione peroxidase 1)
- Grk2 (G protein-coupled receptor kinase 2)
- Hnf1a (HNF1 homeobox A)
- Icam1 (intercellular adhesion molecule 1)
- Igf1 (insulin-like growth factor 1)
- Igf1r (insulin-like growth factor I receptor)
- Ins1 (insulin I)
- Irs2 (insulin receptor substrate 2)
- Kat5 (K(lysine) acetyltransferase 5)
- Kcnb1 (potassium voltage gated channel, Shab-related subfamily, member 1)
- Kcnj11 (potassium inwardly rectifying channel, subfamily J, member 11)
- Lin28a (lin-28 homolog A)
- Mir130a (microRNA 130a)
- Mir192 (microRNA 192)
- Mir200a (microRNA 200a)
- Mir27a (microRNA 27a)
- Mir320 (microRNA 320)
- Mir337 (microRNA 337)
- Mir369 (microRNA 369)
- Mir379 (microRNA 379)
- Mir410 (microRNA 410)
- Mir532 (microRNA 532)
- Mlxipl (MLX interacting protein-like)
- Ncf1 (neutrophil cytosolic factor 1)
- Neurod1 (neurogenic differentiation 1)
- Nppa (natriuretic peptide type A)
- Nptx1 (neuronal pentraxin 1)
- Ogt (O-linked N-acetylglucosamine (GlcNAc) transferase (UDP-N-acetylglucosamine:polypeptide-N-acetylglucosaminyl transferase))
- Oprk1 (opioid receptor, kappa 1)
- Pax2 (paired box 2)
- Pck1 (phosphoenolpyruvate carboxykinase 1, cytosolic)
- Pck2 (phosphoenolpyruvate carboxykinase 2 (mitochondrial))
- Pdx1 (pancreatic and duodenal homeobox 1)
- Pik3ca (phosphatidylinositol-4,5-bisphosphate 3-kinase catalytic subunit alpha)
- Ppp3ca (protein phosphatase 3, catalytic subunit, alpha isoform)
- Prkaa1 (protein kinase, AMP-activated, alpha 1 catalytic subunit)
- Prkaa2 (protein kinase, AMP-activated, alpha 2 catalytic subunit)
- Prkaca (protein kinase, cAMP dependent, catalytic, alpha)
- Ptprn (protein tyrosine phosphatase receptor type N)
- Ptprn2 (protein tyrosine phosphatase receptor type N polypeptide 2)
- Rab11b (RAB11B, member RAS oncogene family)
- Rab11fip2 (RAB11 family interacting protein 2 (class I))
- Rab11fip5 (RAB11 family interacting protein 5 (class I))
- Rab34 (RAB34, member RAS oncogene family)
- Rack1 (receptor for activated C kinase 1)
- Rbm4 (RNA binding motif protein 4)
- Rptor (regulatory associated protein of MTOR, complex 1)
- Selenot (selenoprotein T)
- Serpinf1 (serine (or cysteine) peptidase inhibitor, clade F, member 1)
- Sin3a (SIN3 transcription regulator family member A)
- Slc12a6 (solute carrier family 12, member 6)
- Slc12a7 (solute carrier family 12, member 7)
- Slc29a1 (solute carrier family 29 (nucleoside transporters), member 1)
- Slc39a14 (solute carrier family 39 (zinc transporter), member 14)
- Smad3 (SMAD family member 3)
- Smad4 (SMAD family member 4)
- Sox4 (SRY (sex determining region Y)-box 4)
- Srf (serum response factor)
- Star (steroidogenic acute regulatory protein)
- Syt13 (synaptotagmin XIII)
- Syt4 (synaptotagmin IV)
- Tcam1 (testicular cell adhesion molecule 1)
- Tgfb1 (transforming growth factor, beta 1)
- Tra2b (transformer 2 beta)
- Trem2 (triggering receptor expressed on myeloid cells 2)
- Ucp2 (uncoupling protein 2 (mitochondrial, proton carrier))
- Unc13b (unc-13 homolog B)
- Usf1 (upstream transcription factor 1)
- Usf2 (upstream transcription factor 2)
- Vcam1 (vascular cell adhesion molecule 1)
- Xbp1 (X-box binding protein 1)
- Zbtb20 (zinc finger and BTB domain containing 20)
